Neurofibromatoses
Homo sapiens, miEAA, miRWalk Diseases mature

microRNAs (3):
hsa-miR-200a-3p, hsa-miR-10b-5p, hsa-let-7a-5p
